Disease: peripheral T-cell lymphoma
Species: Homo sapiens
Database: Alliance of Genome Resources disease annotations
Description: A mature T-cell and NK-cell lymphoma includes a group of T-cell lymphomas that develop away from the thymus.
Identifier: DOID:0050749
Synonyms: peripheral T-cell lymphomas
Parent terms: is a mature T-cell and NK-cell lymphoma; is a T-cell non-Hodgkin lymphoma
Child terms with annotated genes: primary cutaneous T-cell non-Hodgkin lymphoma (13)
Evidence codes: IAGP association of genotype and phenotype; IEA electronic annotation

Associated genes (2):
- IRF4 (interferon regulatory factor 4): implicated, IAGP PMID:18987657
- RC3H1 (ring finger and CCCH-type domains 1): implicated via orthology, IEA based on Rc3h1 (Mmu)

Further genes annotated to more specific terms (13):
CCL20, CCL26, CCR6, CDKN2A, CDKN2B, CLU, HAVCR2, HIF1A, HLA-DQB1, IL18, IL4, SOD2, STAT4
